# ion channel inhibitor activity

Organism: Homo sapiens
Source: Harmonizome dataset GO Molecular Function Annotations 2025
Set type: molecular function
Association: gene-molecular function associations from curated gene annotations
Measurement: association by literature curation

Stops, prevents, or reduces the activity of an ion channel. (Gene Ontology, GO_0008200)

Genes (41):
- ITPR1 (inositol 1,4,5-trisphosphate receptor type 1)
- CALM2 (calmodulin 2)
- FKBP1B (FKBP prolyl isomerase 1B)
- RACK1 (receptor for activated C kinase 1)
- NEDD4 (NEDD4 E3 ubiquitin protein ligase)
- KCNMB3 (potassium calcium-activated channel subfamily M regulatory beta subunit 3)
- ANO9 (anoctamin 9)
- LAMP1 (lysosome associated membrane protein 1)
- ENSA (endosulfine alpha)
- KCNE4 (potassium voltage-gated channel subfamily E regulatory subunit 4)
- STX1A (syntaxin 1A)
- STX8 (syntaxin 8)
- WNK4 (WNK lysine deficient protein kinase 4)
- SCN1B (sodium voltage-gated channel beta subunit 1)
- ANKRD36C (ankyrin repeat domain 36C)
- STX7 (syntaxin 7)
- TMC7 (transmembrane channel like 7)
- COMMD1 (copper metabolism domain containing 1)
- MICU1 (mitochondrial calcium uptake 1)
- SYNGAP1 (synaptic Ras GTPase activating protein 1)
- PACSIN3 (protein kinase C and casein kinase substrate in neurons 3)
- KCNK2 (potassium two pore domain channel subfamily K member 2)
- TNNI3 (troponin I3, cardiac type)
- DDI2 (DDI proteasomal shuttling factor 2)
- MCUB (mitochondrial calcium uniporter dominant negative subunit beta)
- CAMK2D (calcium/calmodulin dependent protein kinase II delta)
- LAMP2 (lysosome associated membrane protein 2)
- NEDD4L (NEDD4 like E3 ubiquitin protein ligase)
- CAV3 (caveolin 3)
- AMBP (alpha-1-microglobulin/bikunin precursor)
- VTI1B (vesicle transport through interaction with t-SNAREs 1B)
- PHPT1 (phosphohistidine phosphatase 1)
- NHERF4 (NHERF family PDZ scaffold protein 4)
- PCSK9 (proprotein convertase subtilisin/kexin type 9)
- CFTR (CF transmembrane conductance regulator)
- CALM1 (calmodulin 1)
- KCNV1 (potassium voltage-gated channel modifier subfamily V member 1)
- SLC30A1 (solute carrier family 30 member 1)
- SCN3B (sodium voltage-gated channel beta subunit 3)
- YWHAE (tyrosine 3-monooxygenase/tryptophan 5-monooxygenase activation protein epsilon)
- VAMP8 (vesicle associated membrane protein 8)

Link: http://amigo.geneontology.org/amigo/term/GO:0008200
